# Bile Acid Direct Signalling Pathway (2)

Organism: Rattus norvegicus
Source: PathWhiz, Enrichment Map gene sets
Note: members projected from human orthologs

Genes (3):
- Glp1r (glucagon-like peptide 1 receptor)
- Gpbar1 (G protein-coupled bile acid receptor 1)
- Slc10a2 (solute carrier family 10 member 2)

Identifier: PW090771
